smoothened signaling pathway (GO:0007224)
Rattus norvegicus, miEAA, GO Annotations indirect mature

microRNAs (3):
- rno-miR-106b-5p
- rno-miR-503-5p
- rno-miR-93-5p
